Organism: Caenorhabditis elegans
Source: Alliance of Genome Resources curated wild-type expression

Genes expressed here (29):
- arl-13 (ADP-ribosylation factor-like protein 13B): (Nematoda Life Stage, in situ reporter) PMID:15314642
- arl-6 (ADP-ribosylation factor-like protein 6): (Nematoda Life Stage, in situ reporter) PMID:15314642
- bbs-1 (BBSome complex member BBS1): (Nematoda Life Stage, in situ reporter) PMID:14520415
- bbs-2 (BBSome complex member bbs-2): (Nematoda Life Stage, in situ reporter) PMID:14520415
- bbs-5 (BBSome complex member bbs-5): (Nematoda Life Stage, in situ reporter) PMID:15137946
- bbs-8 (Tetratricopeptide repeat protein 8): (Nematoda Life Stage, in situ reporter) PMID:14520415
- ceh-13 (Homeobox protein ceh-13): (Nematoda Life Stage, in situ reporter) PMID:12812794
- che-13 (Intraflagellar transport protein che-13): (Nematoda Life Stage, in situ reporter) PMID:12651157
- che-2 (WD_REPEATS_REGION domain-containing protein): (Nematoda Life Stage, in situ reporter) PMID:10518500
- cho-1 (High-affinity choline transporter 1): (Nematoda Life Stage, in situ reporter) PMID:26705699
- crim-1 (Cysteine-rich motor neuron 1 protein;Cysteine-rich motor neuron 1 protein-like): (Nematoda Life Stage, in situ reporter) PMID:17869238
- dmd-3 (Doublesex- and mab-3-related transcription factor dmd-3): (Nematoda Life Stage, in situ reporter) PMID:18550714
- eat-20 (Abnormal pharyngeal pumping eat-20): (Nematoda Life Stage, immunohistochemistry) PMID:10655217
- gly-2 (Alpha-1,6-mannosylglycoprotein 6-beta-N-acetylglucosaminyltransferase): (Nematoda Life Stage, in situ reporter) PMID:11937505
- ida-1 (Receptor-type tyrosine-protein phosphatase-like ida-1): (Nematoda Life Stage, in situ reporter) PMID:11086294
- ins-2 (putative insulin-like peptide beta-type 2): (Nematoda Life Stage, in situ reporter) PMID:11274053
- ldb-1 (LIM domain-binding protein 1;LIM interaction domain-containing protein): (Nematoda Life Stage, in situ reporter) PMID:10993673
- lov-1 (Location of vulva defective 1): (Nematoda Life Stage, in situ reporter) PMID:10517638
- mab-20 (Semaphorin-2A): (Nematoda Life Stage, in situ reporter) PMID:10648234
- mab-21 (Protein male abnormal 21): (Nematoda Life Stage, in situ reporter) PMID:11500979
- mab-23 (DM domain-containing protein mab-23): (Nematoda Life Stage, in situ reporter) PMID:12231628
- mab-3 (Protein male abnormal 3): (Nematoda Life Stage, in situ reporter) PMID:11003845
- mec-6 (Mechanosensory abnormality protein 6): (Nematoda Life Stage, in situ reporter) PMID:12478294
- osm-12 (BBSome complex member bbs-7): (Nematoda Life Stage, in situ reporter) PMID:14520415
- osm-5 (Intraflagellar transport protein 88 homolog): (Nematoda Life Stage, immunohistochemistry) PMID:11290289; (Nematoda Life Stage, in situ reporter) PMID:11290289
- pkd-2 (Polycystin-2): (Nematoda Life Stage, immunohistochemistry) PMID:11553327; (Nematoda Life Stage, in situ reporter) PMID:10517638; 2 more
- sop-3 (Mediator complex subunit 1;Mediator of RNA polymerase II transcription subunit 1.1): (Nematoda Life Stage, in situ reporter) PMID:11171401
- unc-130 (Forkhead box protein unc-130): (Nematoda Life Stage, in situ reporter) PMID:11018016
- unc-17 (Vesicular acetylcholine transporter unc-17): (Nematoda Life Stage, in situ reporter) PMID:26705699

Structure: R2AL
Post-embryonic cell of pedigree V6L.papapaaa, male sensory rays, neuron, striated rootlet.
Identifier: WBbt:0004042
Synonyms: V6L.papapaaa
Parent terms: is a post-embryonic cell; is a R2A; part of ray 2 left
